protein import into nucleus (GO:0006606)
Caenorhabditis elegans, WormEnrichr library Coexpression Predicted GO Biological Process 2018

Set type: genes predicted for the term from their co-expression with genes already linked to it

Genes (163):
act-2 ani-1 aptf-3 ari-1.4 athp-2 bath-42 cdc-25.1 cdk-1 cdk-2 ced-3 cgh-1 cku-70 cpb-3 cpg-1 crml-1 ctf-4 cup-5 cye-1 cyk-4 czw-1 daf-18 ddx-17 dna-2 drp-1 drsh-1
dsh-2 efl-1 eif-2A ergo-1 F25G6.9 F52B5.2 fzy-1 gla-3 gld-1 gld-3 gld-4 glp-1 gon-14 gon-4 gpd-1 gpd-4 hat-1 hcf-1 hcp-1 him-17 hira-1 hrde-1 hsr-9 icp-1 ifet-1
imb-2 imb-3 isw-1 K12D12.5 kin-4 lag-1 lex-1 mcm-10 mcm-4 mcm-7 meg-1 meg-2 meg-3 meg-4 mei-1 mes-1 mes-4 mex-1 mex-5 mlh-1 mre-11 mrp-4 mrp-7 msh-2 msh-6
mus-101 mut-7 nasp-2 nmy-2 nos-1 npp-10 npp-11 npp-14 npp-15 npp-19 npp-21 npp-3 npp-5 npp-6 npp-7 npp-8 npp-9 ntl-2.2 orc-1 pam-1 par-4 pash-1 patr-1 pcn-1 pgap-1
pig-1 plk-1 pold-1 pole-1 prp-19 puf-5 rad-51 rae-1 rcor-1 rga-3 rict-1 rnp-8 rnr-1 rod-1 rpn-1 rpn-2 rpn-5 rpn-9 samp-1 scc-1 scc-2 sep-1 sin-3 snpc-1.2 spd-2
spn-4 spt-16 sqv-5 sun-1 sup-17 swsn-2.2 T16G12.6 T19H12.2 tba-1 tba-2 tbc-2 tbcd-1 tbp-1 tdpt-1 tftc-3 tim-1 tlk-1 top-2 uba-1 uba-2 ubq-1 ubr-5 ufd-3 ulp-1 ulp-2
usip-1 usp28 wapl-1 wee-1.3 xpo-1 Y57A10A.31 zen-4 zif-1 zipt-2.4 ZK524.4 zwl-1 zyg-12 zyg-9
